Organism: Homo sapiens
Source: Enrichr library Rare Diseases GeneRIF ARCHS4 Predictions
Set type: genes associated with a disease
Resource: https://www.ncbi.nlm.nih.gov/gene/about-generif

Genes (200):
ABCA2, ABR, ABTB1, ACAP3, ADAM11, ADD1, ADGRB2, AGAP2, AGAP3, APLP1, ARAP1, ARF3, ARHGEF11, ARL8A, ARRB2, ASPNAT, ATP1A3, ATP2B2, ATP6V0A1, ATP6V0C, ATXN7L3, B3GAT1, BCL2L2, BRSK1, CADM3,
CADM4, CALM1, CALM3, CAMK2A, CAMKK2, CAMTA2, CBX7, CEND1, CHMP4B, CHST15, CLIP2, CLIP3, CLSTN3, CPLX1, CPLX2, CRTC1, CTIF, DGCR2, DGKZ, DIRAS1, DLG4, DNAJB2, DNAJC5, DNM1, DYNLL2,
EFHD2, EPB41L1, FAIM2, FAM131B, FAM168A, FBXL16, FKBP8, GAA, GABARAPL1, GABBR1, GABRD, GAS7, GDI1, GLT1D1, GNAI2, GNAO1, GNB1, GPRC5B, GRIN1, GRINA, HCK, HCN2, HPCAL4, IDS, IGSF8,
IQSEC1, ITGAX, ITPK1, KCNC1, KCNC3, KCNH3, KCNJ9, KCNQ2, KCTD2, KIAA0513, KIF1A, KIF3C, KIF5A, LAMP1, LGI3, LILRB3, LMTK1, LMTK3, LRP10, LYNX1, MAP1A, MAP3K10, MAPK8IP1, MAPK8IP2, MAPK8IP3,
MAPRE3, MEGF8, MINK1, MTSS2, MTURN, NACC2, NADK, NCDN, NCS1, NDFIP1, NDRG2, NDRG4, NPTXR, NRGN, NRXN2, NSG2, NUCB1, NYAP1, OGFRL1, PACSIN1, PANX2, PAQR6, PDZD4, PHC2, PHYHIP,
PIP5K1C, PLEKHB1, PLEKHM2, PLEKHO2, PLPPR2, PNMA8B, PNPLA6, PPP1R9B, PPP2R2C, PPP2R5B, PPP3R1, PRKACA, PRKAR1B, PRNP, PSAP, PSD, RAB3A, RAB5B, RAB6B, RALGDS, RAP1GAP, RASSF2, RIMS3, RP5-1187M17.10, RXRA,
SBF1, SCAMP5, SEPTIN3, SEPTIN5, SIRPA, SLC12A5, SLC17A7, SLC22A17, SLC6A17, SLC8A2, SNAP25, SNAP91, SNCB, SNN, SNPH, SPI1, SPOCK2, SPRYD3, SPTAN1, SPTBN4, STMN3, STX1B, STXBP1, SYN1, SYN2,
SYNGR1, SYP, TECPR2, TEF, TFE3, THRA, TLE5, TMEM127, TMEM151B, TMEM59L, TNK2, TOLLIP, TOM1L2, TPPP, TSC22D4, TUBB4A, USF2, VAMP2, WBP2, WDTC1, YPEL3, YWHAG, YWHAH, ZDHHC18, ZER1

Set: Cataract ataxia deafness
